positive regulation of cellular response to insulin stimulus (GO:1900078)
Drosophila melanogaster, FlyEnrichr library GO Biological Process 2018

Set type: genes annotated to a Gene Ontology biological process

Genes (12):
- mTor (mechanistic Target of rapamycin)
- step (steppke)
- Lst8 (Lst8)
- CycG (Cyclin G)
- DENR (Density regulated protein)
- ImpL2 (Ecdysone-inducible gene L2)
- Lpin (Lipin)
- Elp6 (Elongator complex protein 6)
- Sin1 (SAPK-interacting protein 1)
- lin-28 (lin-28)
- melt (melted)
- rictor (rapamycin-insensitive companion of Tor)
